RNA polymerase core enzyme binding
Candida parapsilosis CDC317, Gene Ontology annotations

Binding to an RNA polymerase core enzyme, containing a specific subunit composition defined as the core enzyme.

Identifier: GO:0043175
Parent terms: is a RNA polymerase binding
Child terms with annotated genes: RNA polymerase II complex binding (4)
Aspect: molecular function
Evidence codes: IEA electronic annotation

Genes annotated directly (1):
- CPAR2_602900 (RNA polymerase II subunit B1 CTD phosphatase): enables, IEA

Further genes annotated to more specific terms (4):
- TAF145 (Taf145p)
- CGT1 (mRNA guanylyltransferase)
- CPAR2_209890 (uncharacterized protein)
- CPAR2_303370 (Nrd1 complex RNA-binding subunit)
